Organism: Homo sapiens
Source: GenCC gene-disease validity submissions

Genes (1):
- CELA2A (chymotrypsin like elastase 2A): limited (autosomal dominant, Ambry Genetics); limited (unknown, Labcorp Genetics (formerly Invitae)) PMID:31358993

Disease: abdominal obesity-metabolic syndrome 4
Identifier: MONDO:0032837
